varicosity
Gallus gallus, Gene Ontology annotations

Non-terminal inflated portion of the axon, containing the specialized apparatus necessary to release neurotransmitters.

Identifier: GO:0043196
Parent terms: is a cellular anatomical structure; part of main axon
Aspect: cellular component
Evidence codes: IEA electronic annotation

Genes annotated directly (3):
- DAGLA (diacylglycerol lipase alpha): located in, IEA
- MGLL (monoglyceride lipase): located in, IEA
- SLITRK1 (SLIT and NTRK like family member 1): located in, IEA
